zinc chromate
Homo sapiens, Harmonizome dataset CTD Gene-Chemical Interactions

Link: http://ctdbase.org/detail.go?type=chem&acc=C023616
Set type: chemical
Association: gene-chemical associations by manual literature curation
Measurement: association by literature curation

Genes (11):
- AKT1 (AKT serine/threonine kinase 1)
- ATM (ATM serine/threonine kinase)
- ATR (ATR checkpoint kinase)
- CXCL1 (C-X-C motif chemokine ligand 1)
- IL6 (interleukin 6)
- MKI67 (marker of proliferation Ki-67)
- MMP9 (matrix metallopeptidase 9)
- MRE11 (MRE11 double strand break repair nuclease)
- RAD51 (RAD51 recombinase)
- TXN (thioredoxin)
- TXN2 (thioredoxin 2)
